# mitochondrial glycyl-tRNA aminoacylation

Organism: Rattus norvegicus
Source: Gene Ontology annotations
Aspect: biological process
Evidence codes: IBA biological aspect of ancestor

The process of coupling glycine to glycyl-tRNA in a mitochondrion, catalyzed by glycyl-tRNA synthetase. In tRNA aminoacylation, the amino acid is first activated by linkage to AMP and then transferred to either the 2'- or the 3'-hydroxyl group of the 3'-adenosine residue of the tRNA.

Genes annotated directly (1):
- Gars1 (glycyl-tRNA synthetase 1): involved in, IBA

Identifier: GO:0070150
Parent terms: is a glycyl-tRNA aminoacylation; is a tRNA aminoacylation for mitochondrial protein translation
